# cellular response to nitrogen starvation

Organism: Aspergillus nidulans FGSC A4
Source: Gene Ontology annotations
Aspect: biological process
Evidence codes: IBA biological aspect of ancestor; IEA electronic annotation; IMP mutant phenotype

Any process that results in a change in state or activity of a cell (in terms of movement, secretion, enzyme production, gene expression, etc.) as a result of deprivation of nitrogen.

Genes annotated directly (4):
- kin28 (TFIIH complex serine/threonine-protein kinase subunit KIN28): involved in, IEA
- atg1 (serine/threonine protein kinase ATG1): involved in, IEA
- ANIA_05912 (Arf family GTPase ARL1): involved in, IEA
- flbD (protein flbD): acts upstream of or within, IMP PMID:22798393

Genes annotated directly: involved in, IBA (4):
- ANIA_10213 (beclin 1)
- atg5
- atg7
- atg8

Identifier: GO:0006995
Parent terms: is a cellular response to starvation; is a cellular response to nitrogen levels
